Organism: Homo sapiens
Source: miEAA, Published cell specific mature

microRNAs (4):
- hsa-miR-196a-5p
- hsa-miR-4421
- hsa-miR-4697-3p
- hsa-miR-6500-3p

microRNA set: Gag secreting cell
